GO term: 5S rRNA binding
Species: Candida dubliniensis CD36
Database: Gene Ontology annotations
Description: Binding to a 5S ribosomal RNA, the smallest RNA constituent of a ribosome.
Identifier: GO:0008097
Parent terms: is a rRNA binding
Aspect: molecular function
Evidence codes: IEA electronic annotation

Genes annotated directly (1):
- PZF1 (Pzf1p): enables, IEA
